MRT4 (Saccharomyces cerevisiae): relations recorded in curated interaction databases

MRT4 interacts with BMS1 (BioGRID) [PMID 21724601]; ECM1 (BioGRID) [PMID 20348449]; HAS1 (IntAct/BioGRID) [PMID 16429126, 19789271, 19797079]; LSG1 (IntAct/BioGRID) [PMID 16429126, 19797078, 27775710]; MDN1 (IntAct/BioGRID) [PMID 16429126, 19797079]; NAB2 (BioGRID) [PMID 19840948]; NIP7 (IntAct) [PMID 16429126]; NMD3 (IntAct/BioGRID) [PMID 16429126, 19797078]; NOC4 (BioGRID) [PMID 29361028]; NOP2 (IntAct/BioGRID) [PMID 11805826, 16429126, 19789271, 19797079]; NOP58 (BioGRID) [PMID 21825077]; NSA2 (IntAct/BioGRID) [PMID 11805826, 16429126, 19789271, 19797079]; PIM1 (IntAct) [PMID 16429126]; RPF1 (IntAct) [PMID 16429126]; RPF2 (IntAct/BioGRID) [PMID 16429126, 19797079, 21926967, 23788678]; RPL10 (BioGRID) [PMID 19789271]; RPL13A (IntAct) [PMID 16429126]; RPL18A (IntAct/BioGRID) [PMID 16429126, 19789271]; RPL23A (IntAct) [PMID 16429126]; RPL27A (IntAct/BioGRID) [PMID 16429126, 19789271]; RPL28 (IntAct/BioGRID) [PMID 16429126, 19789271]; RPL3 (IntAct/BioGRID) [PMID 16429126, 19789271]; RPL30 (IntAct) [PMID 16429126]; RPL35A (IntAct) [PMID 16429126]; RPL36A (IntAct) [PMID 16429126].
MRT4 interacts with RPL38 (IntAct) [PMID 16429126]; RPL5 (IntAct/BioGRID) [PMID 16429126, 19789271, 19797079]; RPL7A (IntAct) [PMID 16429126]; RPS13 (BioGRID) [PMID 19789271]; RPS2 (BioGRID) [PMID 19789271]; RRP1 (IntAct) [PMID 16429126]; RRP12 (IntAct) [PMID 16429126]; RRP36 (IntAct/BioGRID) [PMID 20038530]; RRS1 (IntAct) [PMID 16429126]; SEN1 (IntAct) [PMID 18342605]; SSA1 (IntAct) [PMID 19536198]; SSA2 (IntAct) [PMID 19536198]; TOM1 (BioGRID) [PMID 27552055]; URB1 (BioGRID) [PMID 15226434]; UTP20 (IntAct) [PMID 16429126].